DNA-templated transcription elongation
Rattus norvegicus, Gene Ontology annotations

The extension of an RNA molecule after transcription initiation and promoter clearance at a DNA-dependent RNA polymerase promoter by the addition of ribonucleotides catalyzed by an RNA polymerase.

Identifier: GO:0006354
Synonyms: DNA-dependent transcription, elongation; DNA-templated transcription, elongation; transcription elongation, DNA-dependent; transcriptional elongation, DNA-dependent
Parent terms: is a RNA biosynthetic process; part of DNA-templated transcription
Child terms with annotated genes: transcription elongation by RNA polymerase I (19); transcription elongation by RNA polymerase II (90); transcription elongation by mitochondrial RNA polymerase (1)
Aspect: biological process
Evidence codes: IBA biological aspect of ancestor; IEA electronic annotation; ISO sequence orthology

Genes annotated directly (4):
- Aff1 (ALF transcription elongation factor 1): involved in, IBA; ISO
- Supt5h (SPT5 homolog, DSIF elongation factor subunit): involved in, IEA
- Ell3 (elongation factor for RNA polymerase II 3): involved in, ISO
- Polr2b (RNA polymerase II subunit B): involved in, IBA

Further genes annotated to more specific terms (101):
Polr2g, Skic8, LOC134483254, Polr2c, Polr1h, Tefm, Polr1e, ENSRNOG00000066836, Ercc6, Elob, LOC134483601, LOC134483149, LOC134483148, Zmynd11, Eaf1, Polr2i, Polr1c, Paf1, LOC134483577, LOC134483171, Supt6h, Polr2j, LOC134483124, LOC134483586, Pcid2,
Eaf2, Polr1a, LOC134483598, Elobl3, Polr2k, LOC134483217, Tceanc, Eloa, Ssrp1, Usp7, Epop, LOC134483256, LOC134483490, Sox10, Hira, LOC134483230, Adrm1, ENSRNOG00000068353, Ell2, Polr2l, Sart3, Polr2d, Brd2, Tcea3, Usp15,
LOC134483213, Ell2l1, Setd2, Ercc2, Polr2h, Polr2e, LOC134483257, Gtf2f2, Tceanc2, LOC134483184, Polr1b, Rad54l2, Cdc73, Elof1, Iws1, LOC134479390, Polr2a, Polr1f, Elobl9, Asf1b, LOC134483481, LOC134483182, Brd3, Cdk9, Tcea2,
LOC134483489, LOC134480734, Gtf2f1, Ell, Polr2f, Eny2, Polr2m, Leo1, LOC134483117, Ubtf, LOC134483161, Gtf2h5, Asf1a, Polr1g, Polr1d, LOC134483125, Ercc3, Supt4h1, Elobl7, Ctr9, Rtf1, LOC134483147, LOC120098305, Supt16h, Glyr1,
Tcea1
